Organism: Homo sapiens
Source: DoRothEA, low-confidence levels D and E
Confidence scale: A (highest, curated) to E (lowest, predicted from motifs or co-expression)

Confidence E, positive mode of regulation (595):
BEAN1, EPN2, KRTAP12-3, CIB2, AGAP3, SCML1, INPP5E, DISP2, ZNF75D, ENPP3, AFG3L2, RAP1A, H2BC5, MBTPS2, FKBP4, YTHDC2, MYD88, TIAM2, SNCAIP, DENND2B, CIROZ, BRPF3, L3MBTL1, RMDN1, SYAP1,
SLITRK4, TMEM198, MTR, FUT2, CXCR3, PRKACA, WDR81, PIGL, SBF1, POLR1E, DPY19L4, LZTS3, ACACB, NCKAP5L, PIP4P2, SYT8, MKRN2, MARCHF6, TBCEL, VAMP4, ZNF33A, LMNB2, ANO9, GNAZ, CLINT1,
HSDL1, ADCYAP1R1, DGCR6L, RUSC1, RNF31, SEC23IP, RAB41, IGSF1, CYP11A1, DDHD2, OCRL, MYEF2, HARS2, ERBB3, NEK6, OR8G1, MAP7D1, ATP8B2, C19orf25, LAMC1, UNC13D, DHX36, TTC14, FTCD, TCF25,
TPH1, RERE, STPG3, NLGN4Y, RCOR3, AHSA1, MRPL32, IFFO1, XRN1, SEBOX, MRPS18B, SULT2B1, SHARPIN, MAP3K7CL, APBB2, ITGA7, GPR3, MMRN2, ZBTB37, PARN, ZNF697, HOXC5, STIP1, NR2C1, ZNF606,
MMP2, GRIP2, SNX33, TPCN2, TCERG1, SIPA1L1, DAAM1, DNASE1L1, CIRBP, FRG1, SPAG9, UIMC1, KATNB1, PHTF2, ZNF790, TRIM33, ARHGAP6, C6orf136, EIF3B, ARHGAP27, C1QTNF1, CRACR2A, ARMCX6, DEFB126, FAM110C,
FZD6, GATAD1, STX16-NPEPL1, ANO10, CYP3A5, APOC3, SIN3B, APH1B, GTF2F1, TRMT44, SMDT1, ICA1, GON4L, CAMP, TSSK1B, ASXL1, LCE5A, MED23, KIF17, HEATR5B, SLC25A44, AXDND1, EPS15L1, SP6, LCORL,
ANO6, EMILIN1, SLC39A5, PARP6, ATP2B2, AVPR2, CMIP, STX7, HEXB, SEPTIN9, SEC31B, OXA1L, PIAS2, TAPBPL, FHIP2A, PHYH, C2, ZNF226, MTHFR, CORO7, KLK6, ZMYM2, PANK1, USP42, RAB38,
PRPF38B, SBF2, RTN1, AZU1, KYAT3, KCNB2, XRRA1, GARIN1A, NOD2, DOP1A, ACKR3, ZNF451, CAPN2, FLYWCH2, AKNA, FPGT-TNNI3K, STYXL1, ZKSCAN8, LCN15, DHX57, ZSWIM2, SLC44A4, ANGPTL3, ACCS, HECTD3,
ARMCX4, RIC8B, MEF2A, HS3ST3A1, IPO4, CBLN1, RBM3, ADGRG7, LGALS3BP, CTU1, ERMN, RIDA, VDAC3, NRBP2, SERPINH1, HLA-DOA, CPLANE1, PCYT1A, ARF1, FBXO7, ALPP, CLDN14, ASIC1, RTN4, CDX4,
BTAF1, CEP15, HRH3, HES5, MTF2, SLC25A36, ZNF25, JAK3, MSGN1, ARMCX5, RNF186, AKT2, UBR3, ANAPC15, NPPC, DEPDC5, FAM178B, FUT3, RBM44, FNIP1, PPP2R2C, CYP2D7, MASP2, RXRA, TYSND1,
MAP3K13, EOGT, ISYNA1, NKX2-2, PIK3C2A, DUSP21, PRR20C, DDX42, COL9A2, CCDC127, PDZRN3, GSTK1, FBXO36, PTPRD, ZNF441, PIERCE1, BRK1, DGLUCY, SERPINB6, GTF2H4, RPL19, PHF7, FERMT2, LRIF1, PER2,
MRGPRE, NADK, PPA2, OLFM1, C18orf32, RBMXL1, FHL2, PARP2, CARD10, HRAS, DYNC1LI2, SLC39A11, ANKRD36C, CASP14, CCDC54, A2ML1, SUPT5H, ACOT11, COX18, CCDC188, SCYL3, DPH6, DCAF8, SPACDR, TNKS2,
UGP2, APTX, UBE2D1, UBE2J2, SLC6A8, KATNIP, TUBGCP5, CCDC57, PRKAG3, DENND5B, PLCH2, BANF2, RIPK3, RIN2, LUC7L2, FARP1, PRAMEF18, ACVR2A, CREBZF, ZNF621, SPMIP5, TRAF2, COX6B2, CEP83, ODAD2,
TRAM2, EHMT2, PPM1L, KALRN, EML1, POGLUT1, PSMA3, LRRC8E, EXOC1, FOXP1, DNHD1, NQO1, TCF4, IKZF4, LSM12, DDX17, DVL3, VEPH1, CDC27, DNASE1L2, ENO4, ZNF491, DRC11, SH3GL3, RUFY4,
RELL1, ATAD3B, SLC5A10, TSPOAP1, HACL1, MTSS1, POTEI, DOK6, SNRPA1, DLG2, SIGLEC1, HSPE1, AKIP1, TRIM13, ADAMTS6, GABRA1, CDK11A, HYAL3, BCAS1, TTYH1, ZZEF1, HNRNPDL, SDCBP2, PRSS8, TARDBP,
SEZ6L, CKM, ACAA1, SIGIRR, ZNF260, COL21A1, PPP4R4, INS, CYP17A1, KISS1R, TRPC1, KIF14, RBM25, KDM1B, TANC1, MED14, H2AC12, NSMCE4A, FBXO9, SLC24A1, CDY1, ENOSF1, HOXB5, PBLD, HSP90AA1,
ZFAND5, DNAAF9, DNAJA1, SMIM35, ZNF507, BANF1, KCNMB1, KDM8, TZMP1, CAPN15, NUDC, NELFA, SPINDOC, ACRV1, USP14, ATP23, TMEM210, DDX24, C14orf180, STON1-GTF2A1L, ZFAND4, UMODL1, MFSD8, HSPA14, SNRNP200,
ANKAR, TGFBI, DNMT1, LCK, ZNF177, CTDSP1, WDR91, HOGA1, CHI3L1, POU6F1, SH3BGRL2, CRIP2, CENATAC, MMP19, SYNPO, SKOR1, NPC1, TSNAX, H2AC6, CANT1, POLR2I, H1-7, KCNIP4, ZNF296, NIT2,
SMIM22, EEF1G, DNAJB1, NGF, CACYBP, ZC3H4, ORMDL1, CALM1, PEX3, SYT12, SNX14, ALG9, TTBK2, MUC15, VPS29, PAAF1, TXN, ATP6V0C, NUDT4, WSB1, TGFBR3L, CHMP6, HEMK2, ARMC8, DNM1L,
HGSNAT, RTN4R, FBXO4, STARD9, ADHFE1, APBB1, LRRC3B, ST3GAL1, NHLRC3, GOLGA8S, THSD4, HECTD2, HCN2, VEZT, ABCC4, SFRP1, PRR20E, CEP57, SMARCB1, SYNPO2L, GK5, SYBU, SRSF11, MBLAC1, FAM221A,
DNER, ARHGEF2, BLTP3B, LZTS2, PRSS3, GDPD5, ZBTB48, MME, RAD54L2, LDAF1, EXOG, ERLN, FBLIM1, LRRC49, PARP14, ATP1A4, TP73, GGNBP2, PEX1, IL17REL, PTPRS, EIF2AK4, TSPAN10, ATF7IP2, OAZ3,
CRTC1, SNX30, PIGG, ATP8B4, SPMIP6, DNAJC10, KLHL12, PLEKHA8, BRWD3, SAMD11, OR5A2, NKTR, FAM3B, SLC25A13, NEU4, ATG14, OTOP2, GOLGA6L4, CC2D2A, ISLR, SETD1B, QRICH1, MYLK4, L3HYPDH, SUPT6H,
HCFC2, PTPRE, INS-IGF2, MYSM1, POTEJ, COG1, SORBS1, POU2F1, GPT2, CHSY1, WRAP53, PI4K2A, CHERP, TTLL5, RTL1, PLEKHH1, CXCL14, MFN1, CXorf49B, ALPG, PLPP4, ZSCAN10, ATP13A2, TIAL1, ZNF287,
ERVK3-1, GSAP, BRWD1, ZNG1A, ANO7, ZC3H7A, TARBP1, ACTA2, SNCG, MICU3, KCNIP1, CCT6B, RBIS, FAM76B, HSPA1A, CD46, RAP1GAP, NBL1, GAS7, ITPR1

Transcription factor: ZNF449 (zinc finger protein 449)
